Organism: Homo sapiens
Source: miEAA, miRPathDB GO Biological process mature

microRNAs (4):
hsa-miR-124-3p, hsa-miR-135a-5p, hsa-miR-144-5p, hsa-miR-4638-3p

microRNA set: regulation of establishment of cell polarity
